Endothelial cell, Eye
Homo sapiens, CellMarker 2.0

Cell Ontology: CL:0000115
Papers: Myofibroblasts in proliferative diabetic retinopathy can originate from infiltrating fibrocytes and through endothelial-to-mesenchymal transition (EndoMT). Experimental eye research 2015 (PMID 25637870) | Cell atlas of aqueous humor outflow pathways in eyes of humans and four model species provides insight into glaucoma pathogenesis. Proceedings of the National Academy of Sciences of the United States of America 2020 (PMID 32341164) | Exploring the choroidal vascular labyrinth and its molecular and structural roles in health and disease. Progress in retinal and eye research 2021 (PMID 34280556)
Tissue: Eye
Condition: normal

Marker genes (7):
- CCL21 (C-C motif chemokine ligand 21): experiment (PMID 32341164)
- ENG (endoglin): review (PMID 34280556)
- FLT4 (fms related receptor tyrosine kinase 4): experiment (PMID 32341164)
- GJA4 (gap junction protein alpha 4): review (PMID 34280556)
- PECAM1 (platelet and endothelial cell adhesion molecule 1): reported as CD31; experiment (PMID 25637870, 32341164); review (PMID 34280556)
- SEMA3G (semaphorin 3G): review (PMID 34280556)
- VWF (von Willebrand factor): review (PMID 34280556)
